# Naive CD8+ T cell, Liver, Hepatocellular Carcinoma

Organism: Homo sapiens
Source: CellMarker 2.0
Tissue: Liver
Condition: Hepatocellular Carcinoma

Marker genes (2):
- LEF1 (lymphoid enhancer binding factor 1): review (PMID 35304295)
- CCR7 (C-C motif chemokine receptor 7): review (PMID 35304295)

Papers: Understanding initiation and progression of hepatocellular carcinoma through single cell sequencing. Biochimica et biophysica acta. Reviews on cancer 2022 (PMID 35304295)
